Conus ermineus: curated Gene Ontology annotations
Source: UniProt-GOA
Evidence codes: EXP inferred from experiment; IDA direct assay

acetylcholine receptor inhibitor activity (molecular function, GO:0030550)
- P50982 (Alpha-conotoxin EI): enables, IDA PMID:17635581

toxin activity (molecular function, GO:0090729)
- P50982: enables, IDA PMID:17635581

extracellular region (cellular component, GO:0005576)
- P60513 (Delta-conotoxin EVIA): located in, EXP PMID:14615484; located in, EXP PMID:14976206
- P50982: located in, EXP PMID:7578057; located in, IDA PMID:17635581; located in, EXP PMID:28238803
- P58782 (Alpha-conotoxin EIVA): located in, EXP PMID:9278406
- C0HKF6 (Alpha-conotoxin EIIB): located in, EXP PMID:28238803
- D4HRK4 (Alpha-conotoxin EIIA): located in, EXP PMID:28238803; located in, EXP PMID:23584713

venom-mediated perturbation of G protein-coupled receptor signaling pathway (biological process, GO:0044513)
- P50982: involved in, IDA PMID:17635581
